# FANCE

Organism: Homo sapiens
Source: miEAA, NPInter mature

microRNAs (10):
hsa-miR-2114-3p hsa-miR-3116 hsa-miR-3185 hsa-miR-345-5p hsa-miR-373-3p hsa-miR-4287 hsa-miR-4299 hsa-miR-616-3p hsa-miR-766-3p hsa-miR-942-5p
